microRNA set: microtubule minus-end binding (GO:0051011)
Species: Homo sapiens
Database: miEAA, GO Annotations indirect mature

microRNAs (157):
hsa-miR-2117, hsa-miR-8084, hsa-miR-2116-3p, hsa-miR-6838-5p, hsa-miR-548aw, hsa-miR-4303, hsa-miR-3646, hsa-miR-130a-3p, hsa-miR-1910-3p, hsa-miR-30d-5p, hsa-miR-4466, hsa-miR-4767, hsa-miR-7-2-3p, hsa-miR-30d-3p, hsa-miR-449c-5p, hsa-miR-548av-5p, hsa-miR-33a-3p, hsa-miR-193b-3p, hsa-miR-4465, hsa-miR-455-5p, hsa-miR-615-3p, hsa-miR-675-5p, hsa-miR-125a-5p, hsa-miR-484, hsa-miR-192-5p,
hsa-miR-1238-5p, hsa-miR-1199-5p, hsa-miR-1911-3p, hsa-miR-6754-5p, hsa-miR-130b-3p, hsa-miR-429, hsa-miR-6753-5p, hsa-miR-200c-3p, hsa-miR-548x-5p, hsa-miR-6829-3p, hsa-miR-1295b-3p, hsa-miR-873-5p, hsa-miR-6721-5p, hsa-miR-30a-3p, hsa-miR-24-3p, hsa-miR-3934-3p, hsa-miR-6854-5p, hsa-miR-7156-5p, hsa-miR-4295, hsa-miR-655-3p, hsa-miR-1208, hsa-miR-6893-5p, hsa-miR-548aj-5p, hsa-miR-7113-5p, hsa-miR-296-3p,
hsa-miR-92b-3p, hsa-miR-301a-3p, hsa-miR-6816-3p, hsa-miR-335-5p, hsa-miR-18a-3p, hsa-miR-7159-3p, hsa-miR-6507-5p, hsa-miR-4774-3p, hsa-miR-4441, hsa-miR-1266-5p, hsa-miR-668-3p, hsa-miR-6749-3p, hsa-miR-200b-3p, hsa-miR-1245b-5p, hsa-miR-4699-3p, hsa-miR-409-3p, hsa-miR-1468-3p, hsa-miR-6836-3p, hsa-miR-4765, hsa-miR-6768-3p, hsa-miR-7-1-3p, hsa-miR-548g-5p, hsa-miR-324-5p, hsa-miR-548k, hsa-miR-3666,
hsa-miR-4482-3p, hsa-miR-6778-3p, hsa-miR-7112-5p, hsa-miR-215-5p, hsa-miR-26b-5p, hsa-miR-92a-3p, hsa-miR-7112-3p, hsa-miR-195-5p, hsa-miR-519c-3p, hsa-miR-3942-3p, hsa-miR-222-3p, hsa-miR-3065-5p, hsa-miR-21-5p, hsa-miR-3142, hsa-miR-6791-3p, hsa-miR-26a-5p, hsa-miR-573, hsa-miR-4762-3p, hsa-miR-5583-5p, hsa-miR-3129-3p, hsa-miR-424-5p, hsa-miR-548o-3p, hsa-miR-877-5p, hsa-miR-6760-3p, hsa-miR-25-3p,
hsa-miR-6790-5p, hsa-miR-374a-5p, hsa-miR-8054, hsa-miR-2682-5p, hsa-miR-4658, hsa-miR-103a-3p, hsa-miR-1252-5p, hsa-miR-335-3p, hsa-miR-1323, hsa-miR-1972, hsa-miR-16-5p, hsa-miR-19a-3p, hsa-miR-548n, hsa-miR-548f-5p, hsa-miR-5692c, hsa-miR-5697, hsa-miR-132-3p, hsa-miR-211-3p, hsa-miR-483-3p, hsa-miR-6511a-5p, hsa-miR-4468, hsa-miR-374b-5p, hsa-miR-497-5p, hsa-miR-3616-5p, hsa-miR-186-5p,
hsa-let-7b-5p, hsa-miR-454-3p, hsa-miR-1297, hsa-miR-3121-3p, hsa-miR-5692b, hsa-miR-500a-5p, hsa-miR-320a-3p, hsa-miR-99b-5p, hsa-miR-4758-5p, hsa-miR-4795-5p, hsa-miR-369-3p, hsa-miR-15a-5p, hsa-miR-6808-5p, hsa-miR-4518, hsa-miR-3152-5p, hsa-miR-519a-3p, hsa-miR-6751-3p, hsa-miR-4273, hsa-let-7e-5p, hsa-miR-15b-5p, hsa-miR-374c-3p, hsa-miR-30e-3p, hsa-miR-4270, hsa-miR-374c-5p, hsa-miR-34b-5p,
hsa-miR-10b-5p, hsa-miR-301b-3p, hsa-miR-19b-3p, hsa-miR-1236-5p, hsa-miR-519b-3p, hsa-miR-940, hsa-miR-1252-3p
